Structure: A1-7 ventral longitudinal muscle 2
Species: Drosophila melanogaster
Database: Alliance of Genome Resources curated wild-type expression
Description: The second dorsal-most ventral longitudinal muscle of embryonic/larval abdominal segments 1-7.
Identifier: FBbt:00058431
Synonyms: A1-7 ventral internal oblique 1; A1-7 vio1; A1-7 VL2
Parent terms: is a A1-7 ventral longitudinal muscle; is a ventral longitudinal muscle 2
Child terms with annotated genes: muscle cell of A1-7 ventral longitudinal muscle 2 (13); abdominal 2 ventral longitudinal muscle 2 (1); abdominal 7 ventral longitudinal muscle 2 (1)

Genes expressed here (1):
- dpr10 (defective proboscis extension response 10): (embryonic stage 16, in situ reporter) PMID:30714906; (embryonic stage 17, in situ reporter) PMID:30714906

Further genes annotated to more specific terms (13):
side-VI, Ip6k, ko, mtSSB, Wnt4, Drl-2, CG6867, Tl, CaMKII, Sulf1, spz5, l(3)H94, NT1
